Organism: Bos taurus
Source: Gene Ontology annotations
Aspect: biological process
Evidence codes: IBA biological aspect of ancestor; IEA electronic annotation; ISS sequence or structural similarity

Genes annotated directly (3):
- DGKA (diacylglycerol kinase alpha): involved in, ISS; IBA; IEA
- DGKG (diacylglycerol kinase gamma): involved in, IBA; IEA
- GPAM (glycerol-3-phosphate acyltransferase, mitochondrial): involved in, ISS

Genes annotated directly: involved in, IEA (12):
ABHD5, AGPAT2, DGKD, DGKE, DGKQ, DGKZ, LIPH, LIPI, LOC100297709, PLD1, PLD2, PNPLA3

Genes annotated directly: involved in, IBA (5):
- ABHD4 (abhydrolase domain containing 4, N-acyl phospholipase B)
- ABHD8 (abhydrolase domain containing 8)
- AGPAT1 (1-acylglycerol-3-phosphate O-acyltransferase 1)
- DGKI (diacylglycerol kinase iota)
- DGKK (diacylglycerol kinase kappa)

GO term: phosphatidic acid biosynthetic process
The chemical reactions and pathways resulting in the formation of phosphatidic acid, any derivative of glycerol phosphate in which both the remaining hydroxyl groups of the glycerol moiety are esterified with fatty acids.
Identifier: GO:0006654
Synonyms: phosphatidate biosynthesis; phosphatidic acid anabolism; phosphatidic acid biosynthesis; phosphatidic acid formation; phosphatidic acid synthesis
Parent terms: is a phosphatidic acid metabolic process; is a glycerophospholipid biosynthetic process
